Organism: Mus musculus
Source: miEAA, GO Annotations indirect mature

microRNAs (1):
- mmu-miR-29b-1-5p

microRNA set: notochord regression (GO:0060032)
